Phenotype: elongated multinucleate multiseptate cell, single septa between nuclei, during stationary phase
Species: Schizosaccharomyces pombe
Database: PomBase single-locus phenotype annotations
Description: A cell morphology phenotype observed when a cell population is in stationary phase in which a cell is elongated, has two or more nuclei and more than one septum, and the septa not grouped together, but are located so as to form separate compartments with a single nucleus in each.
Identifier: FYPO:0003344
Synonyms: elongated multinucleate multiseptate cell, single septa between nuclei during stationary phase
Parent terms: is a elongated multinucleate multiseptate cell, single septa between nuclei

Genes whose perturbation gives this phenotype (2):
- act1 (actin): cps8-188 (amino_acid_mutation, Not assayed or wild type, microscopy) PMID:8292390; cps8-188 (amino_acid_mutation, Not assayed or wild type, microscopy) PMID:1524835
- mkh1 (MEK kinase (MEKK) Mkh1): mkh1delta (deletion, cell growth assay) PMID:9199286
